Organism: Homo sapiens
Source: miEAA, NPInter precursor

microRNAs (1):
- hsa-mir-210

microRNA set: SIPA1L3
